regulation of neuron projection development
Mus musculus, miEAA, miRPathDB GO Biological process mature

microRNAs (4):
- mmu-miR-126a-5p
- mmu-miR-142a-5p
- mmu-miR-27a-5p
- mmu-miR-3058-5p
